Organism: Homo sapiens
Source: Enrichr library COMPARTMENTS Curated 2025
Set type: proteins located in a subcellular compartment
Resource: https://compartments.jensenlab.org/Search

Genes (1000):
SPG11, CLEC12A, APPBP2, TRAPPC2L, MROH2B, APPL1, PCSK1, USP6NL, COL7A1, KIF13A, WNT3A, CHID1, ACRV1, CNIH2, IGF2R, NF2, KCMF1, PDXK, PDGFA, PTX3, MON2, TMEM59, ZNF547, SPRR2A, PDIA3,
USP14, MVP, GPHRA, KCNQ1, VMA12, DST, ZFYVE28, MYRIP, DYNC1LI1, NSG2, PPP1R21, CTSW, MICALL2, SRP14, NME2, CTNS, CLEC3B, SERPINF2, RAB2B, BET1L, FYCO1, MICALL1, ADRB2, PTP4A2, RAB24,
DYNC1H1, SRGAP2, GPR15, CYB561A3, AZU1, ATP11A, IQCF1, AQP2, TFRC, TOR1A, NBR1, KIAA1210, COPB2, GALNS, PPIA, CLEC4E, GGA1, SEC23A, PLPP2, NCKAP1L, LITAF, KIF1B, RAB15, CMA1, TMEM95,
SCG5, WDFY1, MICAL1, VOPP1, PTGES2, SEPTIN5, AHSG, VAMP8, HIP1, LEPROT, FGFR4, VPS37C, FUCA2, RHOD, DBH, DEFA1B, IQGAP2, AP1S1, PRTN3, WNT1, MCEMP1, XRCC5, ATP6V0A1, TCP11, SNX30,
SLCO4C1, GIGYF2, CORO1C, AIFM2, TEX101, COLEC12, ENPEP, QPCT, SIRPB1, GUSB, MON1B, CEMIP, VPS51, ATP6V0C, ATP13A3, RNF13, FERMT3, DGKH, GABRA2, HPS6, ERBB2, SH3KBP1, SCAMP2, GALNT18, DAB2IP,
LACRT, RET, LAMTOR4, SERPINI1, KDELR1, SCAMP5, PEF1, FRK, TMEM106B, NANOS3, SEC22B, PRKCA, HPX, CLEC18B, VPS28, SEC14L2, HBA1, ACKR3, PRDX3, TNK2, MLC1, IGF1, RAB31, IL4I1, LILRB2,
SLC29A3, TRAF3, ADA2, STK26, GHRHR, DGKD, ALS2, PIK3C2A, SEC13, TFR2, CAMK2G, SPACA4, PCSK4, PTCH1, FCGR2A, SERPING1, SPINK2, CBARP, BOK, CCDC136, EXPH5, HSP90B1, ARMC8, TMEM33, AQP5,
PPFIA3, ZNRF2, CCDC62, ZFYVE21, RNASE3, IMPDH2, RHOBTB1, FZD2, KCNK6, CTSE, WDR11, TRARG1, OTOF, GSTP1, STX5, LPCAT1, SPAAR, C3AR1, TBC1D5, CD4, KREMEN2, FTH1, ZDHHC5, RUSC2, PDGFB,
LRG1, TMEM67, LIPG, LAPTM4A, ENPP4, PLA2G4B, GJA1, VCL, CD109, SLC5A7, NCF4, ANXA11, COPS5, SPIRE1, MARCHF3, ANKRD13A, ARHGAP1, MTSS1, WNT6, ITGB5, WASHC2A, DEFA5, ANP32E, CNGA2, ACKR2,
SLC30A9, SERPINA5, OCLN, ATP13A4, VEGFD, NDUFA2, TPCN2, RAB11FIP1, EGFR, AP2S1, CDK2, SLC2A4, PRKCD, PARM1, SIGLEC5, JAK2, SVIP, TEPSIN, GPC1, GAA, GPR61, ITM2B, APOH, TOLLIP, PHB1,
MARCHF2, OSBP2, RHOF, GHDC, SLC26A7, CCZ1B, SLC35D3, GRAP2, IYD, STX4, SLC45A2, RNASE2, PGM2, LYZL4, NTRK2, ADD2, ZFYVE9, PKP1, SPG21, PRSS55, ORMDL3, RUFY2, PKN1, CLEC18C, CLU,
HLA-DRA, ACLY, AGAP2, PRRT2, ABCA3, FCAR, CLN6, ANPEP, RAB39A, AVPR1A, SNX8, STAM, RUBCN, PLD3, ITGAL, A2M, CARMIL2, CCDC88A, IL15RA, ASTL, CLCN6, ARRDC2, PKM, MAPKAP1, SLC31A2,
OLA1, RHOB, PTPRN, TMEM179B, HLA-A, PSMD1, LAIR1, S100A11, ITIH4, SCGB3A2, OLR1, HPS3, LY96, ATP6V0A2, FGFR3, USP32, AVL9, STAB1, AQP6, CRHR1, FFAR4, ARL8A, PHETA2, GCHFR, ANXA2,
TUBG1, ANG, AGL, SPRR2B, LRGUK, IFITM2, KIF16B, LPAR1, IQGAP1, EEF1A1, IL12A, ZDHHC11, ADGRG3, ABCA12, PGAP1, VPS25, IFT20, TUBB, TRIM27, TBC1D16, DCSTAMP, SLC35F1, SLC6A17, STAB2, ATP11B,
ARRDC3, BACE1, EXOC8, SLC6A4, PRSS16, VPS26A, UBB, SEC24C, TMEM9, ATP6V1A, TBC1D23, MMGT1, SERPINE2, GRM4, PROS1, AMPD3, SOD1, CPNE1, F2RL1, DAB2, AAK1, CD22, GLB1, PIK3R4, CD164,
ATP8B4, SPX, GPR143, CLEC4D, TNFAIP1, LGMN, C5AR1, TMEM9B, CXCR1, RNASE6, FGFRL1, ARF6, CDIP1, RALA, HCK, HCRT, S1PR1, VCAM1, CIDEB, SPHK1, PGA3, SLC26A9, HGS, SLC9A3, TBC1D7,
SERPINB3, TMEM168, MYCBP2, ABCC4, DEFA4, USP8, DIAPH1, NOD2, EEF2, TRPM2, GTPBP2, OSBPL1A, PSMA5, CD207, PCYOX1L, JMY, TUBB4B, DPP4, TMEM198, HLA-DMB, GHRL, ELANE, SGSM1, PFKL, SNX9,
PTPN23, WNT4, M6PR, ATP8A1, FAM91A1, CRYZL1, NCF1, EEA1, HIP1R, GPRC5C, PSMD12, SNX13, AFTPH, SLC17A6, PLPPR3, HFE, CLVS2, F8A3, RAB20, DAGLA, TMPRSS12, IL7R, FLACC1, STK11IP, CDC37L1,
HSP90AA1, SPINK5, SAR1A, SNX7, CCR5, NCSTN, SNF8, VPS39, RAB34, SLC9B2, ALDOC, VAT1, NDRG1, SLC30A10, ADRB1, RAB18, AP5M1, FRMPD3, TMEM127, MFSD8, BIRC6, NLRP5, FURIN, LHCGR, GCG,
TF, SLC1A5, IL15, AOC3, LAMTOR3, MALL, SCIMP, SLA2, SGSM2, CACNG3, FNBP1L, IRF7, ARCN1, PLAUR, AKAP5, EXOC3L1, GPR62, CXCR2, CAV1, CAMK2B, SMPD1, ARHGAP26, ATP7B, KCNH1, EPHA3,
ARHGAP21, GAS6, DTNBP1, IMPDH1, NKD2, APOLD1, IRAG2, SLC30A1, PLG, TGFBR1, CNIH3, ADGRF5, STARD3NL, DEFA3, DMXL2, INSR, FAM220A, LY6K, COMMD9, STX8, ANXA6, ALDH3B1, CALCRL, PCDH7, COPS4,
ACTL7A, WASHC5, MARCHF1, MRC1, DYNLT4, CD74, PPBP, PIGR, TBC1D14, GPER1, OVGP1, FLT1, ZNRF1, CAND1, SAR1B, HPS5, CUZD1, ANKRD9, MCOLN1, CD8B, TYR, RFFL, RAB1B, ALAD, FABP5,
RAB1A, MCTP1, PGLYRP1, AMN, FPR1, APEH, CTSL, RHCG, UNC13D, OR51E2, SLC46A1, DSN1, CYB561, SLC39A2, SNX14, BLOC1S3, SLC18B1, CACNG2, CXADR, RAN, AP5S1, TBC1D2B, RAP2B, WIPI1, SMIM22,
TRAPPC1, CUBN, NRSN2, AP3S1, USP6, VPS37B, SEC31A, TUBA1A, MFSD12, PSMC5, ARRDC4, FLOT1, CEACAM21, PTAFR, NCALD, TRAPPC9, SPPL2B, CA4, MCFD2, ATG16L1, WFS1, AREG, WLS, GM2A, DEFA1,
LAMTOR1, HMOX2, NISCH, GRB2, CYLC1, ARPC5, WNT5A, SPACA7, ACKR1, PA2G4, TREML1, PIP4P2, PALM, GRIN2B, TBC1D2, NME1, THSD1, POMC, F13A1, CXCR4, SNX17, CCT2, MTM1, EPHA4, RFTN1,
HEXA, MYO5A, CNN2, SNX33, MMRN1, NEU3, CLIP3, ITM2C, PHETA1, LRPAP1, VPS41, MYO1B, MTMR4, SPPL2A, PSMD2, ARRDC1, FCHO2, GCH1, FMN2, FAM170B, SEPTIN14, SYTL2, PMEL, CHORDC1, BSG,
GH2, DNM2, PSMD14, SERPINB12, IFITM3, VPS37A, BRSK1, CEACAM6, KLHL12, MMP14, HYAL3, TPT1, SGK3, MAP1LC3B, BRCA2, MON1A, SNX16, MARVELD3, SNX11, GBP7, WDR91, SEC24A, IDH1, EPHB1, VPS50,
RMC1, MS4A3, MGST1, ITGB1, LZTR1, TRAPPC14, PRSS57, GMFG, TRIM72, TMEM184A, TINAGL1, RAPGEF2, RAPGEF1, KPNB1, TMPRSS4, SLC9A9, VGF, TUBGCP4, SLPI, DSC3, MTOR, AP3B2, SYNGR2, F2R, ARHGAP10,
PLA2G4E, PNKD, VEGFB, RAB6A, MYO1D, BTC, PSMC2, TIMP3, WNT5B, UBXN6, CRISP3, SNX4, ITGB2, SNX20, OCA2, VPS36, RAB9A, CSH1, MAP2K2, CFAP65, HPS1, AP3S2, KIR2DL4, APOC2, CD9,
ACAP2, EZR, HSPA6, MAGEL2, ADRA2C, MVB12A, TMEM108, CYTIP, HEBP2, OR2A4, CFTR, UBA52, ATG7, ACAA1, ANKRD13B, WNT7A, PRDX5, TRAPPC6B, C2CD5, PSENEN, AP1S3, TAOK2, ATP13A2, SLC35G2, ATP6V0A4,
SLC36A2, KNL1, SRC, MMP28, F8A2, FOLR2, GRIA4, ACTL9, PDPN, PLA2G3, NIT2, CRHBP, PSMD3, BLTP3A, TMX3, ABCB6, FGG, LRRC7, FLOT2, BLOC1S6, CACNG8, ZDHHC17, JUP, HMGB1, ENTR1,
TMEM163, ACE, PRL, COPG1, RABGAP1L, FGB, ACTN1, TMEM175, SIRPA, EGF, PATE4, S100P, MAGI2, ZP2, CD3D, CNST, MITD1, MAN1B1, KIAA0319L, IZUMO1, CALR, THBS2, ANTXR1, GYG1, CANT1,
NPC1, PIP5K1C, ROCK1, TMEM165, HOOK3, BLOC1S5, KDELR3, SPAST, MAP2K1, FMNL1, RAB43, MGRN1, SLC27A2, RNF167, ANTXR2, DENND10, PTPRS, ACTR1B, LAPTM5, ECPAS, FCMR, WDR81, TYRP1, DVL2, NTS,
SLC75A1, SLC39A4, CTSK, APBA1, STOM, GOLGA8B, SCFD1, PTPRB, SNX3, DYNC1I1, SLC9A5, PIP4P1, DEGS1, DYNLL1, GH1, TMEM230, SCYL1, SEC24D, PSEN1, BGN, RAB11FIP4, ANKRD44, FCER1G, SLC38A9, VPS52,
RUFY1, CTSB, KRTDAP, CARMIL1, NDUFC2, SPPL3, DLC1, RELCH, TCIRG1, SEMA4C, PDCD6, FPR2, SLC31A1, PGA5, IZUMO3, ACP3, SLC39A14, CXXC4, LMTK2, LIPF, APP, RNF32, ATP10B, APBB2, CST3,
LRRK2, RAP2A, ANKFY1, HUWE1, VAMP1, MARCO, MAN1A1, SLC15A4, CSTB, LRAT, ZFYVE26, VPS54, VPS13C, TM9SF4, SH3BP5, RAPGEF6, BLTP3B, PMEPA1, DNAJC3, HVCN1, CBLIF, ATG9A, CMTM6, PDE6D, TGFBRAP1,
CORO1A, GPR135, TOM1L1, ABCA2, ACD, DIAPH2, GGA2, VPS4B, MYO5B, ENTREP1, RAB22A, TMEM63B, SPAG17, DENND6A, GRIA2, SLC44A2, INS, LDLRAD4, CARTPT, TLR8, ASAH1, CSPG5, PRICKLE1, PECAM1, OSTF1,
STARD4, CD1E, ANXA8L1, PML, WNT7B, VPS37D, TNIK, OSBPL6, VMA22, RPS27A, HPSE, PLEKHO2, CPNE3, NFASC, GPR161, CCT8, SLC5A1, CABS1, FN1, CLEC18A, TBC1D3I, TMEM192, DNER, CPA4, FZD7,
WDFY2, PF4, AGA, ANXA3, COPE, OCIAD2, DOK3, MARVELD2, PRCP, MYOC, PRSS37, TRIP11, ZPBP, GAK, NFAM1, FYN, GLIPR1, LAPTM4B, REP15, VPS53, CPPED1, PPT1, RAB4B, DGKQ, DMTN,
HLA-DMA, PCSK9, ACE2, CD274, DIPK2A, SNX18, MT3, F8A1, RNF11, STARD3, VAPA, FBF1, SAA2, CT55, ABHD17A, ABHD6, C1QTNF1, TMC6, ULK1, MAPK3, CXCL1, FLG2, NPY, RNF144A, NSG1

Set: CYTOPLASMIC VESICLE
